Compound: Kinome_518
Species: Homo sapiens
Database: DSigDB
Evidence: kinase inhibitor profiling, Roche panel

Targets (3):
- FLT3 (fms related receptor tyrosine kinase 3): Ki 1.58489 nM
- AURKB (aurora kinase B): Ki 10.0 nM
- MAP4K5 (mitogen-activated protein kinase kinase kinase kinase 5): Ki 10.0 nM
